Organism: Homo sapiens
Source: ChEA3 tissue library, prostate
Content: genes co-expressed with the factor in samples of this tissue

Co-expressed genes (300):
HSD17B12, SUPT20H, PITPNB, PPP4R1L, TLE4, NFKB1, RAB22A, FLRT3, TULP3, ABI1, TULP2, PUM3, LARP7, KLF5, UPF2, IFNGR2, METTL9, SOCS6, CAST, DCP1B, GSTP1, PTPN12, LIMA1, SNX9, BATF,
GRIP1, ADM, TCEAL9, RHOA, CDK2AP1, SERPINB8, ADGRF4, PSME1, RALBP1, GAREM1, DSC2, MPZL2, MYL12B, N4BP1, ZNF143, MTM1, GPX2, AURKC, FBXO7, CCNK, PSTPIP2, GSDMC, RTTN, USP7, RBBP6,
WBP4, TYROBP, GEM, EVPLL, PTPRA, CCDC82, SBDS, RANBP9, HDX, USP16, CRIP2, INHBA, DSC3, IL1RN, CD59, REM1, PARD3, MEX3C, ARPC2, ELF1, NFE2L2, SNAI2, CDR2, COL4A6, EGFL6,
SLK, SCAF4, SPRY2, TXNL1, SEC24B, DDX47, OXSR1, SLTM, LPCAT2, KRT83, USO1, KTN1, LURAP1L, AKIRIN2, FTLP14, SYN1, MYL6, SLC20A2, CCDC146, DAPP1, WASHC3, S100A6, ERP44, GLIPR1, SACK1B,
RESF1, LARP1B, NSMCE4A, BRD10, VASP, ORC3, CD44, NFKBIA, ITGA6, SELENOS, TLK2, CYYR1, MNAT1, RARS2, CLDND1, LAYN, RRAS2, IGLV8-61, TDRD3, HAS1, TBX20, MAP1LC3B, CD24, PKIG, HS3ST6,
ELK3, RMC1, LGALS3, RND3, MAX, TPM4, RP11-159D12.5, RSL1D1, STMN2, METAP1, DUSP7, TMEM43, GPR34, THYN1, AC008074.1, DUOXA1, VPS4B, GATA6, EIF1, SPTLC2, ANXA1, ZNF134, CD55, SERPINB2, TFG,
DYM, CCDC178, PHLDA1, TNFAIP3, VEZF1, SNCG, COX7A1, S100A11, SERPINB5, HNRNPH3, LYPD3, PHF14, PTPRK, CREB5, OPTN, STK17A, CSNK2A2, ITGA2, CTC-260E6.2, TANK, SERPINB1, ANO6, IL13RA2, RBM26, RAB6A,
ARHGAP21, PRDM1, TAB2, MYO5B, LSM12, PRMT2, IL13RA1, SPIRE1, MSANTD3-TMEFF1, IWS1, AC008268.2, ZIM2, FOXQ1, XPNPEP2, PPIL4, PCDH19, CIDEA, KCTD9, CEACAM21, KDSR, CTD-2528L19.4, PERP, DUSP4, NPIPP1, ANKRD12,
ARMCX1, PMAIP1, SLC5A7, ARHGDIB, TTC9, KLF7, DEFB124, LCA5, STX4, TFAP2A, SERPINB3, S100A14, KDELR1, INMT-MINDY4, CAMK1G, GJB4, FXYD6-FXYD2, PYROXD1, SEL1L2, RP11-578F21.6, FABP4, CIRSR, EDN1, MYL12A, IRF6,
PPP4R4, DYRK4, CHURC1-FNTB, GOLGA5, RAB9A, BCCIP, RNMT, ZDHHC6, PIBF1, PTPN21, FERMT1, TRAF3IP2, GCSAM, ZNF222, RNASE7, SLFN5, BMS1P8, SMARCC1, TXLNG, CPA6, SESTD1, FYN, WDR49, PPP1R14A, CES1P1,
RP11-762I7.5, RP11-507K12.1, MTMR2, S100A10, CNOT4, TSKS, CHRAC1, CLINT1, CDC16, TRMT6, PGRMC1, TNNI2, ZCCHC7, STAMBP, CTD-2026G22.1, CES5A, LACC1, HBEGF, SPINK4, NCK2, MT-ND4L, RHOXF1, CCNC, TGIF1, CYP4F32P,
RAC1, PSD, LAMC2, MTRF1L, MOSMO, LGALS12, CASP1, S100A2, PCDH7, RAP2C, C3orf52, CTD-2587H24.4, CWC25, HAND1, SMCO2, ZNF597, RP11-113K21.3, CA10, CEACAM1, MORC3, CLDN1, HLA-DRB9, NR1D1, OSBPL1A, MET

Transcription factor: MBD2 (methyl-CpG binding domain protein 2)
